Whole Blood Female 40-49
Homo sapiens, Enrichr library GTEx Tissues V8 2023

Set type: genes expressed above or below average in a tissue or tissue sample
Resource: https://gtexportal.org/home/

Up-regulated or higher (100):
- LILRB3 (leukocyte immunoglobulin like receptor B3)
- TLR1 (toll like receptor 1)
- SELPLG (selectin P ligand)
- MYO1F (myosin IF)
- NCF4 (neutrophil cytosolic factor 4)
- DOK3 (docking protein 3)
- REM2 (RRAD and GEM like GTPase 2)
- IL17RA (interleukin 17 receptor A)
- GRK6 (G protein-coupled receptor kinase 6)
- LPAR2 (lysophosphatidic acid receptor 2)
- FGD3 (FYVE, RhoGEF and PH domain containing 3)
- CFP (complement factor properdin)
- AQP9 (aquaporin 9)
- PTPRC (protein tyrosine phosphatase receptor type C)
- LILRA2 (leukocyte immunoglobulin like receptor A2)
- CEACAM3 (CEA cell adhesion molecule 3)
- MYD88 (MYD88 innate immune signal transduction adaptor)
- SIGLEC5 (sialic acid binding Ig like lectin 5)
- C5AR2 (complement C5a receptor 2)
- CYTH4 (cytohesin 4)
- R3HDM4 (R3H domain containing 4)
- SELL (selectin L)
- TNFSF13B (TNF superfamily member 13b)
- LILRB2 (leukocyte immunoglobulin like receptor B2)
- RGS19 (regulator of G protein signaling 19)
- APOBR (apolipoprotein B receptor)
- ITGAM (integrin subunit alpha M)
- TLR2 (toll like receptor 2)
- NFAM1 (NFAT activating protein with ITAM motif 1)
- C16orf54 (chromosome 16 open reading frame 54)
- ARL11 (ARF like GTPase 11)
- OSCAR (osteoclast associated Ig-like receptor)
- SRGN (serglycin)
- ICAM3 (intercellular adhesion molecule 3)
- SPI1 (Spi-1 proto-oncogene)
- ADGRE3 (adhesion G protein-coupled receptor E3)
- NLRP12 (NLR family pyrin domain containing 12)
- TAS2R40 (taste 2 receptor member 40)
- MBOAT7 (membrane bound acylglycerophosphatidylinositol O-acyltransferase MBOAT7)
- C19orf38 (chromosome 19 open reading frame 38)
- ITGAX (integrin subunit alpha X)
- ADGRE2 (adhesion G protein-coupled receptor E2)
- GLT1D1 (glycosyltransferase 1 domain containing 1)
- GMIP (GEM interacting protein)
- FCGR3B (Fc gamma receptor IIIb)
- FPR2 (formyl peptide receptor 2)
- P2RY13 (purinergic receptor P2Y13)
- SIRPB2 (signal regulatory protein beta 2)
- RGS18 (regulator of G protein signaling 18)
- RPS6KA1 (ribosomal protein S6 kinase A1)
- FRAT2 (FRAT regulator of Wnt signaling pathway 2)
- IL18RAP (interleukin 18 receptor accessory protein)
- SHKBP1 (SH3KBP1 binding protein 1)
- JAML (junction adhesion molecule like)
- PTAFR (platelet activating factor receptor)
- RASGRP4 (RAS guanyl releasing protein 4)
- CSF2RB (colony stimulating factor 2 receptor subunit beta)
- TNFRSF10C (TNF receptor superfamily member 10c)
- LILRA6 (leukocyte immunoglobulin like receptor A6)
- SLA (Src like adaptor)
- BST1 (bone marrow stromal cell antigen 1)
- FPR1 (formyl peptide receptor 1)
- ADAM8 (ADAM metallopeptidase domain 8)
- LILRA5 (leukocyte immunoglobulin like receptor A5)
- JAK3 (Janus kinase 3)
- EVI2B (ecotropic viral integration site 2B)
- LYN (LYN proto-oncogene, Src family tyrosine kinase)
- XPO6 (exportin 6)
- TBXAS1 (thromboxane A synthase 1)
- NFE2 (nuclear factor, erythroid 2)
- SECTM1 (secreted and transmembrane 1)
- S1PR4 (sphingosine-1-phosphate receptor 4)
- PLXNC1 (plexin C1)
- RNF149 (ring finger protein 149)
- VSIR (V-set immunoregulatory receptor)
- BIN2 (bridging integrator 2)
- ALPL (alkaline phosphatase, biomineralization associated)
- CXCR2 (C-X-C motif chemokine receptor 2)
- FFAR2 (free fatty acid receptor 2)
- FCGR2A (Fc gamma receptor IIa)
- ZDHHC18 (zDHHC palmitoyltransferase 18)
- PROK2 (prokineticin 2)
- ITGB2 (integrin subunit beta 2)
- ARHGAP25 (Rho GTPase activating protein 25)
- CSF3R (colony stimulating factor 3 receptor)
- WAS (WASP actin nucleation promoting factor)
- APOBEC3A (apolipoprotein B mRNA editing enzyme catalytic subunit 3A)
- CXCR1 (C-X-C motif chemokine receptor 1)
- ADGRG3 (adhesion G protein-coupled receptor G3)
- SIRPB1 (signal regulatory protein beta 1)
- HCK (HCK proto-oncogene, Src family tyrosine kinase)
- LRRC25 (leucine rich repeat containing 25)
- NCF2 (neutrophil cytosolic factor 2)
- MMP25 (matrix metallopeptidase 25)
- SLC12A9 (solute carrier family 12 member 9)
- SLC22A4 (solute carrier family 22 member 4)
- MEFV (MEFV innate immunity regulator, pyrin)
- MNDA (myeloid cell nuclear differentiation antigen)
- TMEM71 (transmembrane protein 71)
- SLC25A37 (solute carrier family 25 member 37)
